# SNU46 UPPER AERODIGESTIVE TRACT

Organism: Homo sapiens
Source: Enrichr library Cancer Cell Line Encyclopedia
Set type: genes highly expressed in a cancer cell line relative to other lines
Resource: https://portals.broadinstitute.org/ccle/home

Genes (53):
C1RL-AS1, LOC100128840, SLCO6A1, CDO1, LOC255167, GHRLOS, TADA3, XRN2, LOC100506082, KXD1, CYP2A7, KLHL26, LINC00299, DRD4, NTF3, ZNF621, SNAP29, MED15, LYPD1, C22orf46P, GALR2, IL24, RTP3, EYS, HTR2C,
TRPM6, DIRAS3, CLEC2L, CRKL, COL27A1, RGS7, KHDC1L, PRR22, NSAP11, LOC100507033, IL33R, LOC100506403, THAP7, ZNF80, LRRC4B, DIO2, VMO1, HGFAC, MAGEA8, UBA52, COL4A6, LOC440028, TOP3B, MPRIP, LVRN,
KLRD1, KCNK15, LOC100507392
